# TRIB1 (tribbles pseudokinase 1)

Organism: Homo sapiens
Source: KEA3, ARCHS4.coexp library
Content: genes co-expressed with the kinase across public RNA-seq samples

Co-expressed genes (300):
ITPR2, CTSH, EP300, PDE4B, ALOX5, NFKBID, RASGEF1C, ZC3H12A, BRD2, FOSL2, RNF144B, OTUD1, ARHGAP26, CD84, CCL3, MYADM, RNASE6, PPP1R15A, LPCAT2, CSF2RA, WDR91, MERTK, ITPKC, CSRNP1, CHSY1,
ICOSLG, HLA-DRB1, NTSR1, SOCS3, SLC25A25, NR4A1, PPIF, UBC, PARVG, FCGRT, CASS4, CXCL16, PADI2, APOE, SFMBT2, OR52E6, TREM2, ADAP2, RGS1, OSM, ABL2, RELT, NPL, BCL6, PTAFR,
CSNK1D, HLA-DMB, PRKCD, FGD4, ICAM1, SNX9, JUND, BCL2A1, STX11, TUT7, KDM6B, FOSB, TYROBP, HCG9P5, NFKBIA, BTG2, DUSP1, C5AR1, DUSP8P5, TMPRSS2, FAM3B, ATP11A, NXF1, HAVCR2, SIGLEC8,
SPHK1, LY86, TGIF1, ERRFI1, IL1B, NFATC1, ZFP36, TLR2, TMEM52B, CCL3L3, ERF, SGK1, TAMALIN, RAB20, JUN, C1QB, ATF3, B4GALT5, P2RY12, GADD45G, HLA-DMA, JUNB, AP5B1, ADORA3, SH2B3,
GPR84, GPR42, TBXAS1, PPP1R15B, PIM3, BHLHE40, ITGAM, LTC4S, AHR, SLC2A5, CSF1R, SERTAD2, THEMIS2, MIDN, NFKBIE, PLK3, RBM47, EGR3, ITGAX, DUSP5, PELI1, B3GNT5, PLCB2, MS4A4A, C3,
CLEC7A, SIGLEC9, IRAK3, SH3TC1, GLULP5, CSF1, MCL1, OLR1, CD74, IL18, FCER1G, ITPRIP, CEBPB, EGR1, HLA-DRB4, HCAR3, PPARD, CCL4, ALOX5AP, CH25H, CD300C, SPRY2, IER2, MAP3K8, ADAM28,
STARD8, JMJD1C, CD86, MS4A7, PLXDC2, GPX1P1, DOT1L, C1QC, PNP, FBRS, PLD4, ATP5MFP6, KITLG, SLCO2B1, STX4, C3AR1, FUT4, FHOD1, PDGFB, KMT2D, AIF1, SPP1, ELL2, OGFRL1, LGALS9,
ST6GAL1, LCP2, RNF19B, CCDC9, GAB2, ITPRID2, GNA13, CD300LB, FCAR, KLF10, ADGRE2, NRROS, OCSTAMP, CYFIP1, ELF3, FCGR1A, RREB1, EEPD1, RHOB, MSR1, CD302, MAN2B1, PNRC1, IL6R, EGR2,
IL13RA1, TIPARP, IRS2, PPP1R10, PLAUR, NR4A2, NAMPT, C1QA, NFKBIZ, GPR34, KLF6, NEDD9, CCL4L2, DHRS9, METRNL, ARID5A, SOCS6, HCAR2, SLC15A3, PIK3R5, GPR183, MEF2D, A2M, HBEGF, DUSP6,
TBC1D8, PALD1, TMIGD3, IER5, PER1, LYVE1, NR4A3, MAP2K3, FCGR1BP, CEBPD, NUTM2G, SERTAD1, PLEK, CYTH4, IRAK2, TNFRSF1B, RAB7B, IRF2BP2, BCAR3, SRGN, NFIL3, LHFPL2, KCNK13, RAPGEF1, CD83,
ACY3, ETF1, IFNGR2, ZFAND5, AKAP13, TLR4, IER3, PTPRE, MMP19, VSIG4, RNASET2, ACSL1, KLF4, PDP1, OR51C1, BCL3, TIPE3, REL, LILRB4, CCR1, SH3BP2, GLDN, MAFB, TICAM1, GPX1,
DAGLB, CCL2, HIVEP3, TREM1, LYN, ETS2, G0S2, PHF5A, ZFP36L1, RHBDF2, PTGS2, MYO9B, TNFSF13, CARD9, SLC11A1, SAT1, GLUD1P3, NLRP3, JDP2, BHLHE41, NCOA7, HLA-DQB1, FMNL3, USP36, LONRF3
